Scleroderma, Limited
Homo sapiens, DisGeNET, all sources

UMLS: C0748540
Class: Disease or Syndrome

Score 0.3 or more (6):
- CAV1 (caveolin 1)
- CCR6 (C-C motif chemokine receptor 6)
- CCN2 (cellular communication network factor 2)
- HLA-DRB1 (major histocompatibility complex, class II, DR beta 1)
- IRF5 (interferon regulatory factor 5)
- KIAA0319L (KIAA0319 like)

Score 0.1 to 0.3 (6):
- DNASE1L3 (deoxyribonuclease 1L3)
- STAT4 (signal transducer and activator of transcription 4)
- TLR1 (toll like receptor 1)
- ATG5 (autophagy related 5)
- TPI1P2 (triosephosphate isomerase 1 pseudogene 2)
- IL12A-AS1 (IL12A antisense RNA 1)

Score below 0.1, mostly text-mined (5):
- POSTN (periostin)
- CD22 (CD22 molecule)
- FBN1 (fibrillin 1)
- SS18L1 (SS18L1 subunit of BAF chromatin remodeling complex)
- WDR11 (WD repeat domain 11)
